Relations of Homo sapiens FXYD4 in MSigDB transcription factor motif sets, through Pathway Commons

FXYD4 has its expression controlled by MAF; SPZ1.